E2F3
Homo sapiens, miEAA, miRTarBase mature

microRNAs (134):
hsa-let-7b-5p, hsa-miR-100-3p, hsa-miR-101-3p, hsa-miR-103b, hsa-miR-106b-5p, hsa-miR-1206, hsa-miR-1233-5p, hsa-miR-1245b-3p, hsa-miR-125a-5p, hsa-miR-125b-5p, hsa-miR-1260a, hsa-miR-1260b, hsa-miR-128-1-5p, hsa-miR-128-3p, hsa-miR-1294, hsa-miR-139-3p, hsa-miR-140-5p, hsa-miR-141-3p, hsa-miR-145-5p, hsa-miR-149-5p, hsa-miR-15a-5p, hsa-miR-15b-5p, hsa-miR-16-5p, hsa-miR-17-5p, hsa-miR-1825,
hsa-miR-183-3p, hsa-miR-188-3p, hsa-miR-1914-3p, hsa-miR-195-5p, hsa-miR-199a-5p, hsa-miR-199b-5p, hsa-miR-200b-3p, hsa-miR-200c-3p, hsa-miR-200c-5p, hsa-miR-203a-3p, hsa-miR-203a-5p, hsa-miR-20a-5p, hsa-miR-20b-5p, hsa-miR-21-5p, hsa-miR-210-3p, hsa-miR-2110, hsa-miR-217-5p, hsa-miR-221-3p, hsa-miR-224-3p, hsa-miR-24-3p, hsa-miR-26a-1-3p, hsa-miR-302a-5p, hsa-miR-3064-3p, hsa-miR-30c-5p, hsa-miR-3123,
hsa-miR-3128, hsa-miR-3153, hsa-miR-3156-3p, hsa-miR-3156-5p, hsa-miR-3184-5p, hsa-miR-32-3p, hsa-miR-32-5p, hsa-miR-34a-5p, hsa-miR-34c-5p, hsa-miR-3616-5p, hsa-miR-3620-3p, hsa-miR-3671, hsa-miR-376a-3p, hsa-miR-376b-3p, hsa-miR-377-3p, hsa-miR-3925-5p, hsa-miR-423-5p, hsa-miR-425-5p, hsa-miR-4271, hsa-miR-4272, hsa-miR-4302, hsa-miR-4314, hsa-miR-4316, hsa-miR-4453, hsa-miR-4496,
hsa-miR-449a, hsa-miR-449b-5p, hsa-miR-4524a-3p, hsa-miR-4524b-3p, hsa-miR-4538, hsa-miR-4642, hsa-miR-4645-3p, hsa-miR-4668-5p, hsa-miR-4680-3p, hsa-miR-4694-3p, hsa-miR-4695-5p, hsa-miR-4715-3p, hsa-miR-4720-5p, hsa-miR-4725-3p, hsa-miR-4732-3p, hsa-miR-4773, hsa-miR-4778-5p, hsa-miR-4795-5p, hsa-miR-4799-3p, hsa-miR-490-5p, hsa-miR-497-5p, hsa-miR-503-5p, hsa-miR-5093, hsa-miR-5194, hsa-miR-5197-5p,
hsa-miR-519d-3p, hsa-miR-522-3p, hsa-miR-548au-3p, hsa-miR-548av-3p, hsa-miR-548az-5p, hsa-miR-548g-3p, hsa-miR-548n, hsa-miR-548t-5p, hsa-miR-5579-3p, hsa-miR-5583-3p, hsa-miR-5588-5p, hsa-miR-573, hsa-miR-577, hsa-miR-590-5p, hsa-miR-607, hsa-miR-6124, hsa-miR-6499-3p, hsa-miR-660-5p, hsa-miR-6733-5p, hsa-miR-6734-5p, hsa-miR-6738-5p, hsa-miR-6739-5p, hsa-miR-6780b-5p, hsa-miR-6867-5p, hsa-miR-6868-5p,
hsa-miR-6871-5p, hsa-miR-765, hsa-miR-7849-3p, hsa-miR-8065, hsa-miR-874-3p, hsa-miR-885-3p, hsa-miR-92a-3p, hsa-miR-92b-3p, hsa-miR-93-5p
